microRNA set: RTEL1
Species: Homo sapiens
Database: miEAA, NPInter mature

microRNAs (25):
- hsa-miR-103a-2-5p
- hsa-miR-106b-3p
- hsa-miR-125a-3p
- hsa-miR-125b-5p
- hsa-miR-142-3p
- hsa-miR-145-3p
- hsa-miR-152-3p
- hsa-miR-212-5p
- hsa-miR-214-5p
- hsa-miR-22-3p
- hsa-miR-320b
- hsa-miR-320c
- hsa-miR-320d
- hsa-miR-346
- hsa-miR-34a-3p
- hsa-miR-34c-5p
- hsa-miR-362-5p
- hsa-miR-423-5p
- hsa-miR-4319
- hsa-miR-4429
- hsa-miR-449a
- hsa-miR-449b-3p
- hsa-miR-532-3p
- hsa-miR-5590-3p
- hsa-miR-665
